Organism: Homo sapiens
Source: DisGeNET, all sources
Class: Disease or Syndrome

Score below 0.1, mostly text-mined (13):
- SERPINA5 (serpin family A member 5)
- APOB (apolipoprotein B)
- B2M (beta-2-microglobulin)
- CETP (cholesteryl ester transfer protein)
- ACE (angiotensin I converting enzyme)
- HLA-DRB1 (major histocompatibility complex, class II, DR beta 1)
- IL6 (interleukin 6)
- MMP2 (matrix metallopeptidase 2)
- MMP13 (matrix metallopeptidase 13)
- NOS3 (nitric oxide synthase 3)
- NPPB (natriuretic peptide B)
- TTR (transthyretin)
- XRCC1 (X-ray repair cross complementing 1)

Disease: Triple vessel disease
UMLS: C0856738
